Organism: Homo sapiens
Source: GenCC gene-disease validity submissions

Genes (1):
- C3orf52 (chromosome 3 open reading frame 52): limited (autosomal recessive, Ambry Genetics); strong (autosomal recessive, Labcorp Genetics (formerly Invitae)) PMID:32336749 PMID:34309526; moderate (autosomal recessive, G2P) PMID:32336749

Disease: hypotrichosis 15
Identifier: MONDO:0859341
